negative regulation of TORC1 signaling
Aspergillus nidulans FGSC A4, Gene Ontology annotations

Any process that stops, prevents or reduces the frequency, rate or extent of TORC1 signaling.

Identifier: GO:1904262
Synonyms: down regulation of TORC1 signal transduction; down regulation of TORC1 signaling; down-regulation of TORC1 signal transduction; down-regulation of TORC1 signaling; downregulation of TORC1 signal transduction; downregulation of TORC1 signaling
Parent terms: is a negative regulation of TOR signaling; is a regulation of TORC1 signaling
Regulates: negatively regulates TORC1 signaling
Aspect: biological process
Evidence codes: IBA biological aspect of ancestor; IEA electronic annotation

Genes annotated directly (4):
- iml1 (GTPase-activating protein IML1): involved in, IBA
- ANIA_00439 (nitrogen permease regulating protein NPR2): involved in, IBA; IEA
- npr3: involved in, IBA
- ANIA_06590 (putative GTPase activating protein (Tsc2)): involved in, IBA

Genes annotated directly: involved in, IEA (4):
ANIA_08796, psrA, ANIA_00167, ANIA_07695
